temazepam
Homo sapiens, DrugCentral

Targets (4):
- GABRG2 (gamma-aminobutyric acid type A receptor subunit gamma2): positive allosteric modulator; mechanism of action; ion channel
- GABRA1 (gamma-aminobutyric acid type A receptor subunit alpha1): positive allosteric modulator; mechanism of action; ion channel
- GABRB2 (gamma-aminobutyric acid type A receptor subunit beta2): positive allosteric modulator; mechanism of action; ion channel
- NR1I3 (nuclear receptor subfamily 1 group I member 3): nuclear hormone receptor
